microRNA set: IL1RAPL1
Species: Homo sapiens
Database: miEAA, miRTarBase mature

microRNAs (26):
- hsa-miR-3941
- hsa-miR-6768-5p
- hsa-miR-151a-5p
- hsa-miR-147a
- hsa-miR-6840-5p
- hsa-miR-8485
- hsa-miR-574-5p
- hsa-miR-539-5p
- hsa-miR-3911
- hsa-miR-588
- hsa-miR-7108-5p
- hsa-miR-644a
- hsa-miR-100-3p
- hsa-miR-599
- hsa-miR-3679-3p
- hsa-miR-4307
- hsa-miR-4446-5p
- hsa-miR-6867-5p
- hsa-miR-663b
- hsa-miR-5197-5p
- hsa-miR-362-3p
- hsa-miR-4279
- hsa-miR-4701-5p
- hsa-miR-3161
- hsa-miR-329-3p
- hsa-miR-603
